# TRIM16 (tripartite motif containing 16)

Organism: Homo sapiens
Source: TFLink, small- and large-scale evidence

Targets (3):
- VIM (vimentin)
- DES (desmin)
- E2F1 (E2F transcription factor 1)
